Organism: Homo sapiens
Source: Harmonizome dataset HPO Gene-Disease Associations
Set type: phenotype
Association: gene-phenotype associations by mapping disease genes to disease phenotypes
Measurement: association by data aggregation

Genes (14):
- BRAF (B-Raf proto-oncogene, serine/threonine kinase)
- DICER1 (dicer 1, ribonuclease III)
- DLEC1 (DLEC1 cilia and flagella associated protein)
- EGFR (epidermal growth factor receptor)
- ERBB2 (erb-b2 receptor tyrosine kinase 2)
- IRF1 (interferon regulatory factor 1)
- KRAS (KRas proto-oncogene, GTPase)
- MAP3K8 (mitogen-activated protein kinase kinase kinase 8)
- PIK3CA (phosphatidylinositol-4,5-bisphosphate 3-kinase catalytic subunit alpha)
- PPP2R1B (protein phosphatase 2 scaffold subunit Abeta)
- PRKN (parkin RBR E3 ubiquitin protein ligase)
- RASSF1 (Ras association domain family member 1)
- SFTPA2 (surfactant protein A2)
- SLC67A1 (solute carrier family 67 member 1)

Gene list: neoplasm of the tracheobronchial system
Link: http://compbio.charite.de/hpoweb/showterm?id=HP:0100552
